microRNA set: MLYCD
Species: Homo sapiens
Database: miEAA, miRTarBase mature

microRNAs (1):
hsa-miR-335-5p
